palmitoyl hydrolase activity
Drosophila melanogaster, Gene Ontology annotations

Catalysis of a hydrolase reaction that removes a palmitoyl moiety from some substrate.

Identifier: GO:0098599
Parent terms: is a hydrolase activity
Child terms with annotated genes: palmitoyl-(protein) hydrolase activity (5)
Aspect: molecular function
Evidence codes: IBA biological aspect of ancestor; IEA electronic annotation; ISS sequence or structural similarity

Genes annotated directly (2):
- Ppt1 (Palmitoyl-protein thioesterase 1): enables, IEA
- Ppt2 (Palmitoyl-protein Thioesterase 2): enables, ISS; IBA

Further genes annotated to more specific terms (4):
Apt1 Bem46 CG33096 CG6567
